Pathway: translation termination pathway
Species: Rattus norvegicus
Database: Rat Genome Database Pathway Ontology annotations
Description: Translation termination occurs when a stop codon is read, followed by splitting of the ribosomal subunits and their recycling. Ribosome recycling also happens in the case of aberrantly stalled ribosomes due to features of the mRNA, absence of a stop codon or its premature presence. In these cases mRNA surveillance mechanisms trigger appropriate mRNA decay pathways.
Identifier: PW:0000582
Parent terms: part of translation pathway
Evidence codes: ISO sequence orthology

Genes annotated directly (5):
- Etf1 (eukaryotic translation termination factor 1): ISO PMID:22751155
- Abce1 (ATP binding cassette subfamily E member 1): ISO PMID:23031510; ISO PMID:23091275
- Hbs1l (HBS1-like translational GTPase): ISO PMID:23031510
- Gspt1 (G1 to S phase transition 1): ISO PMID:22751155
- Pelo (pelota mRNA surveillance and ribosome rescue factor): ISO PMID:23031510
